# DNA repair disease

Organism: Homo sapiens
Source: GenCC gene-disease validity submissions

Genes (1):
- UHRF1 (ubiquitin like with PHD and ring finger domains 1): limited (autosomal dominant, PanelApp Australia) PMID:28976982 PMID:29574422; moderate (autosomal recessive, PanelApp Australia) PMID:28976982 PMID:29574422

Identifier: MONDO:0021190
